microRNA set: NONHSAG037315
Species: Homo sapiens
Database: miEAA, NPInter precursor

microRNAs (1):
- hsa-mir-24-1
